Organism: Caenorhabditis elegans
Source: WormEnrichr library GO Biological Process AutoRIF
Set type: genes linked to the term through PubMed papers that mention both

Genes (142):
- pgp-5 (P-GlycoProtein related)
- nhr-49 (NR LBD domain-containing protein;Nuclear hormone receptor family member nhr-49)
- ahr-1 (Aryl hydrocarbon receptor protein 1)
- clec-60 (VWFA domain-containing protein)
- let-2 (Collagen alpha-2(IV) chain)
- bra-2 (MYND-type domain-containing protein)
- irg-4 (CUB-like domain-containing protein)
- mlc-1 (Myosin regulatory light chain 1)
- bli-4 (Endoprotease bli-4)
- K07C5.2 (NADP-dependent oxidoreductase domain-containing protein)
- gpa-17 (G Protein, Alpha subunit)
- rgef-1 (Ras guanyl-releasing protein 3)
- tyra-2 (Tyramine receptor tyra-2)
- gpa-3 (Guanine nucleotide-binding protein alpha-3 subunit)
- daf-18 (Phosphatidylinositol 3,4,5-trisphosphate 3-phosphatase and dual-specificity protein phosphatase daf-18)
- gpa-1 (Guanine nucleotide-binding protein alpha-1 subunit)
- myo-1 (Myosin-1)
- gpr-2 (G-protein regulator 2)
- ifg-1 (MIF4G domain-containing protein)
- atf-7 (Transcription factor atf-7)
- gpa-5 (Guanine nucleotide-binding protein alpha-5 subunit)
- ilys-3 (Invertebrate-type lysozyme 3)
- hlh-6 (Helix-loop-helix protein 6)
- ckr-1 (G-protein coupled receptors family 1 profile domain-containing protein)
- let-23 (Receptor tyrosine-protein kinase let-23;receptor protein-tyrosine kinase)
- cpr-2 (Peptidase C1A papain C-terminal domain-containing protein)
- tpa-1 (Protein kinase C-like 1)
- odr-7 (Nuclear hormone receptor family member odr-7)
- gpa-7 (Guanine nucleotide-binding protein alpha-7 subunit)
- ubc-18 (Ubiquitin-conjugating enzyme E2 ubc-18)
- F46C5.9 (WD_REPEATS_REGION domain-containing protein)
- avr-15 (Ig-like domain-containing protein;Neurotransmitter-gated ion-channel transmembrane domain-containing protein)
- mev-1 (Succinate dehydrogenase cytochrome b560 subunit, mitochondrial)
- haf-2 (ABC-type antigen peptide transporter)
- skn-1 (BZIP domain-containing protein;Protein skinhead-1)
- rpl-18 (Large ribosomal subunit protein eL18)
- cpt-1 (carnitine O-palmitoyltransferase)
- ser-7 (G-protein coupled receptors family 1 profile domain-containing protein)
- bath-42 (BTB and MATH domain-containing protein 42)
- pgp-4 (P-GlycoProtein related)
- gcy-8 (Receptor-type guanylate cyclase gcy-8)
- egl-30 (Guanine nucleotide-binding protein subunit alpha)
- flp-24 (VPSAGDMMVRF-amide)
- mgl-3 (G-protein coupled receptors family 3 profile domain-containing protein)
- clk-2 (Telomere length regulation protein clk-2)
- nep-1 (Neprilysin-1)
- rgs-7 (C2 domain-containing protein;RGS domain-containing protein;Regulator of G-protein signaling rgs-7)
- pgp-6 (P-GlycoProtein related)
- fbl-1 (Fibulin-1)
- hsp-90 (Heat shock protein 90)
- gcs-1 (Glutamate--cysteine ligase)
- cul-3 (Cullin family profile domain-containing protein;Cullin neddylation domain-containing protein;Cullin-3)
- rho-1 (Ras-like GTP-binding protein rhoA)
- gpc-1 (Guanine nucleotide-binding protein subunit gamma)
- age-1 (Phosphatidylinositol 3-kinase age-1)
- daf-2 (Insulin-like receptor subunit beta;Protein kinase domain-containing protein;receptor protein-tyrosine kinase)
- klf-3 (Kruppel-like factor 3)
- frh-1 (Frataxin, mitochondrial)
- gpa-15 (Guanine nucleotide-binding protein alpha-15 subunit)
- fat-7 (Delta(9)-fatty-acid desaturase fat-7)
- lin-35 (Retinoblastoma-like protein homolog lin-35)
- sup-37 (C2H2-type domain-containing protein)
- acox-1.2 (Acyl-coenzyme A oxidase acox-1.2)
- egl-10 (Regulator of G-protein signaling egl-10)
- gpa-16 (Guanine nucleotide-binding protein alpha-16 subunit)
- bec-1 (Beclin homolog)
- mlt-10 (Molting protein mlt-10)
- gpa-9 (Guanine nucleotide-binding protein alpha-9 subunit)
- sir-2.1 (NAD-dependent protein deacetylase sir-2.1)
- mgl-2 (G-protein coupled receptors family 3 profile domain-containing protein)
- acs-2 (Medium-chain acyl-CoA ligase ACSF2, mitochondrial)
- nfi-1 (Nuclear factor I family protein)
- egl-8 (1-phosphatidylinositol 4,5-bisphosphate phosphodiesterase;1-phosphatidylinositol 4,5-bisphosphate phosphodiesterase beta egl-8;Phosphoinositide phospholipase C)
- acs-1 (Medium-chain acyl-CoA ligase ACSF2, mitochondrial)
- gpr-1 (G-protein regulator 1)
- avr-14 (Ig-like domain-containing protein;Neurotransmitter-gated ion-channel ligand-binding domain-containing protein)
- lys-7 (Lysozyme-like protein 7)
- iff-1 (Eukaryotic translation initiation factor 5A;Eukaryotic translation initiation factor 5A-1;Translation elongation factor IF5A C-terminal domain-containing protein)
- tyra-3 (G-protein coupled receptors family 1 profile domain-containing protein)
- sup-35 (Regulator of microtubule dynamics protein 1)
- mig-17 (Metalloprotease mig-17)
- kin-10 (Casein kinase II subunit beta)
- goa-1 (Guanine nucleotide-binding protein G(o) subunit alpha)
- gpb-2 (Guanine nucleotide-binding protein subunit beta-2)
- daf-16 (Forkhead box protein O)
- nhr-8 (Nuclear hormone receptor family member nhr-8)
- pgp-2 (ABC-type xenobiotic transporter)
- gpa-4 (Guanine nucleotide-binding protein alpha-4 subunit)
- pha-1 (F-box domain-containing protein;FTH domain-containing protein)
- gpa-12 (Guanine nucleotide-binding protein alpha-12 subunit)
- eat-2 (Neuronal acetylcholine receptor subunit eat-2)
- flp-17 (FMRF-Like Peptide)
- gpa-13 (Guanine nucleotide-binding protein alpha-13 subunit)
- eat-16 (RGS domain-containing protein;Regulator of G-protein signaling 7)
- gsa-1 (Guanine nucleotide-binding protein G(s) subunit alpha)
- pmk-1 (Mitogen-activated protein kinase pmk-1)
- unc-73 (CRAL-TRIO domain-containing protein;DH domain-containing protein;Rho guanine nucleotide exchange factor 26;Triple functional domain protein)
- myo-2 (Myosin-2)
- egl-45 (Eukaryotic translation initiation factor 3 subunit A)
- gpa-14 (Guanine nucleotide-binding protein alpha-14 subunit)
- mgl-1 (G-protein coupled receptors family 3 profile domain-containing protein;putative metabotropic glutamate receptor mgl-1)
- gpa-8 (Guanine nucleotide-binding protein alpha-8 subunit)
- gpc-2 (G protein gamma domain-containing protein)
- unc-54 (Myosin-4)
- ceh-23 (Homeobox protein ceh-23)
- ceh-28 (Homeobox protein ceh-28)
- flp-7 (TPMQRSSMVRF-amide 2)
- mig-18 (Abnormal cell migration protein 18)
- ttx-3 (LIM/homeobox protein ttx-3)
- hsp-16.1 (Heat shock protein Hsp-16.1/Hsp-16.11)
- ric-3 (Resistance to inhibitors of cholinesterase protein 3)
- cyp-33E2 (CYtochrome P450 family)
- pha-4 (Defective pharyngeal development protein 4)
- ric-8 (Chaperone ric-8;Synembryn;Synembryn-A)
- akt-1 (Serine/threonine-protein kinase akt-1)
- flp-8 (FMRF-Like Peptide)
- sbt-1 (Neuroendocrine protein 7B2)
- ceh-10 (Homeobox protein ceh-10)
- gpa-11 (Guanine nucleotide-binding protein alpha-11 subunit)
- ctl-3 (Catalase)
- gpa-10 (Guanine nucleotide-binding protein alpha-10 subunit)
- gpa-6 (Guanine nucleotide-binding protein alpha-6 subunit)
- gpa-2 (Guanine nucleotide-binding protein alpha-2 subunit)
- sra-11 (Serpentine receptor class alpha-11)
- drl-1 (Protein drl-1)
- odr-3 (Guanine nucleotide-binding protein alpha-17 subunit)
- ari-1.1 (E3 ubiquitin-protein ligase ari-1.1)
- acox-1.1 (Acyl-coenzyme A oxidase acox-1.1)
- lin-3 (EGF-like domain-containing protein;Protein lin-3)
- nlp-8 (SFDRMGGTEFGLM)
- flp-13 (SPSAVPLIRF-amide)
- pgp-3 (Multidrug resistance protein pgp-3)
- gpb-1 (Guanine nucleotide-binding protein subunit beta-1;WD_REPEATS_REGION domain-containing protein)
- unc-13 (Phorbol ester/diacylglycerol-binding protein unc-13;Protein kinase C)
- itr-1 (Inositol 1,4,5-trisphosphate receptor itr-1)
- clec-87 (C-type lectin domain-containing protein 87)
- unc-7 (Innexin;Innexin unc-7)
- scl-2 (SCP domain-containing protein)
- odr-2 (Homolog of Odr-2 (Two);Protein quiver;Protein sleepless)
- myo-3 (Myosin-3)
- ser-2 (G-protein coupled receptors family 1 profile domain-containing protein;Tyramine receptor Ser-2)
- hsp-16.2 (Heat shock protein hsp-16.2;SHSP domain-containing protein)

Set: regulation of pharyngeal pumping (GO:0043051)
